GO0004958 prostaglandin f receptor activity
Homo sapiens, miEAA, miRWalk GO mature

microRNAs (4):
hsa-miR-155-5p, hsa-miR-193b-3p, hsa-miR-21-5p, hsa-miR-98-5p
